Organism: Danio rerio
Source: Alliance of Genome Resources curated wild-type expression
Aspect: zebrafish anatomy

Genes expressed here (6):
- ghrl (ghrelin and obestatin prepropeptide): (Pharyngula:Prim-5, RNA in situ) PMID:23244389; (Hatching:Long-pec, RNA in situ) PMID:21750032; 2 more
- mboat4 (membrane bound O-acyltransferase domain containing 4): (Hatching:Long-pec, RNA in situ) PMID:32867764
- arxa (aristaless related homeobox a): (Pharyngula:Prim-5, RNA in situ) PMID:23244389; (Hatching:Long-pec, RNA in situ) PMID:32867764; 1 more
- gcga (glucagon a): (Pharyngula:Prim-15, RNA in situ) PMID:23244389
- pax4 (paired box 4): (Pharyngula:Prim-5, RNA in situ) PMID:23244389; (Pharyngula:Prim-15, RNA in situ) PMID:23244389
- scinlb (scinderin like b): (Hatching:Long-pec, RNA in situ) PMID:32867764

Structure: pancreatic epsilon cell
Ghrelin secreting cells found in the found in the exocrine pancreas.
Identifier: ZFA:0005598
Synonyms: pancreatic E cell
Parent terms: is a anatomical entity; is a ghrelin secreting cell; part of exocrine pancreas
